# paraxial mesoderm structural organization (GO:0048352)

Organism: Mus musculus
Source: miEAA, GO Annotations indirect mature

microRNAs (7):
mmu-let-7b-5p mmu-miR-122-5p mmu-miR-15a-5p mmu-miR-26a-5p mmu-miR-27a-3p mmu-miR-324-3p mmu-miR-503-5p
